Organism: Homo sapiens
Source: Enrichr library lncHUB lncRNA Co-Expression
Set type: genes whose expression correlates most with the named gene across public RNA-seq samples
Resource: https://amp.pharm.mssm.edu/lnchub/

Genes (100):
VSTM4 C2CD2 LILRB5 CYP21A2 BTBD19 PRKACA SIGLEC11 ANKDD1A ZNF836 CYP11B1 TWIST1 CYP17A1 NDUFC1 HSPB1 UQCC5 IKZF4 SNCG STAR BORCS7-ASMT DUOX1 PORCN NPTX2 ZNF75D HDAC8 FAM43B
ALKAL2 CBLN3 ASH2L CCDC69 INAFM1 AS3MT WHRN FBF1 DAND5 PHETA1 GSTA3 RSPH6A FLYWCH2 SLC41A3 ZDHHC19 ST3GAL5 EFHD2 SRA1 USB1 B3GNT9 SMIM10L2A MAMSTR CMKLR2 CSDC2 SGSH
ARHGEF19 SLC10A3 CYP11B2 SMIM10L2B CLRN1 GRAMD1B PDE8B TSR2 DBP SLC8B1 ING2 LONP1 MAP3K15 SPACA6 PLBD2 EPOR FDXR DNAI3 FHAD1 CTSA ZNF275 MYBPC3 GPX8 RTL8B CYP11A1
SPMIP5 TCEAL9 NR5A1 AMHR2 TBX3 PLIN3 CYB5B SRRM3 NR0B1 CTNNAL1 DUOXA1 FDX1 UBXN6 EDA C1QTNF8 KCNA4 MXRA7 KLHDC8B PEBP1 MED25 ARMCX2 MGARP PEF1 MTRNR2L5 MBOAT7

Set: FHAD1-AS1
